neuromuscular synaptic transmission
Homo sapiens, Harmonizome dataset GO Biological Process Annotations

The process of communication from a neuron to a muscle, across a synapse. (Gene Ontology, GO_0007274)

Link: http://amigo.geneontology.org/amigo/term/GO:0007274
Set type: biological process
Association: gene-biological process associations from curated gene annotations
Measurement: association by literature curation

Genes (20):
CACNA1A CHRNA3 CHRNB2 RAB3A NTF3 DTNA CHAT STXBP1 EGR3 MYLK2 CHRM1 KIF1B ETV5 P2RX3 CHRNB4 P2RX2 STAC3 SLC5A7 CHRNA1 CHRNB1
